microRNA set: regulation of cell proliferation involved in heart morphogenesis (GO:2000136)
Species: Rattus norvegicus
Database: miEAA, GO Annotations indirect mature

microRNAs (1):
rno-miR-208a-3p
